abnormal neural crest cell morphology
Mus musculus, Mouse Genome Informatics, Mammalian Phenotype annotations of single-gene genotypes

any structural anomaly of the transient and highly migratory group of cells that delaminate in early embryonic development from the dorsal neural tube and give rise to a variety of differentiated cell types, including (1) the neurons and glial cells of the sensory, sympathetic, and parasympathetic nervous systems, (2) the epinephrine-producing (medulla) cells of the adrenal gland, (3) the pigment-containing cells of the epidermis, and (4) many of the skeletal and connective tissue components of the head

Identifier: MP:0009845
Parent terms: is a abnormal multipotent stem cell morphology; is a abnormal neural crest morphology
Child terms with annotated genes: abnormal melanoblast morphology (6); decreased neural crest cell number (13); impaired neural crest cell differentiation (1); abnormal cardiac neural crest cell morphology (4); abnormal cranial neural crest cell morphology (7); abnormal enteric neural crest cell morphology (5); abnormal vagal neural crest cell morphology (1)

Genes whose perturbation gives this phenotype (6):
- Rtel1 (regulator of telomere elongation helicase 1): Rtel1<tm1Pml>/Rtel1<tm1Pml> PMID:15210109
- Hhat (hedgehog acyltransferase): Hhat<Tg(TFAP2A-cre)1Will>/Hhat<Tg(TFAP2A-cre)1Will> PMID:23055936
- Gbx2 (gastrulation brain homeobox 2): Gbx2<tm1.1Mrt>/Gbx2<tm1.1Mrt> PMID:15996652
- Ptk7 (PTK7 protein tyrosine kinase 7): Ptk7<chz>/Ptk7<chz> PMID:20704721
- Fgfr1 (fibroblast growth factor receptor 1): Fgfr1<tm2Jrt>/Fgfr1<tm2Jrt> PMID:12514106
- Nf1 (neurofibromin 1): Nf1<tm1Tyj>/Nf1<tm1Tyj> PMID:18242513

Further genes annotated to more specific terms (25):
Cited2, Edn3, Efnb2, Ets1, Fscn1, Gli3, Kdr, Kifbp, Kit, Kitl, Ltbp1, Med23, Mrtfb, Nedd4, pal, Pax9, Pdgfra, Phox2b, Ret, Rps7, Six1, Sox10, Tcof1, Zeb2, Zic2
